Organism: Sus scrofa
Source: Gene Ontology annotations
Aspect: molecular function
Evidence codes: IEA electronic annotation

Genes annotated directly (3):
- PGGT1B: enables, IEA
- RABGGTA: enables, IEA
- FNTA (farnesyltransferase, CAAX box, subunit alpha): enables, IEA

GO term: protein geranylgeranyltransferase activity
Catalysis of the covalent addition of a geranylgeranyl (20-carbon isoprenoid) group via thioether linkages to a cysteine residue at or near the C terminus of a protein.
Identifier: GO:0004661
Synonyms: protein-cysteine geranylgeranyltransferase activity
Parent terms: is a protein prenyltransferase activity
Child terms with annotated genes: CAAX-protein geranylgeranyltransferase activity (2); Rab geranylgeranyltransferase activity (2)
